Set: PMC5239781 F1
Species: Homo sapiens
Database: Enrichr library PFOCR Pathways 2023
Study: PMC5239781
Set type: genes read from a pathway figure of a published paper
Resource: https://pfocr.wikipathways.org/

Genes (15):
- C2 (complement C2)
- C3 (complement C3)
- C4A (complement C4A (Chido/Rodgers blood group))
- C4B (complement C4B (Chido/Rodgers blood group))
- C5 (complement C5)
- C6 (complement C6)
- CD46 (CD46 molecule)
- CD55 (CD55 molecule (Cromer blood group))
- CD55B
- CD59 (CD59 molecule (CD59 blood group))
- CD59B
- FH (fumarate hydratase)
- FLNB (filamin B)
- MASP2 (MBL associated serine protease 2)
- TCN1 (transcobalamin 1)
